# Cap-H2 (Chromosome associated protein H2)

Organism: Drosophila melanogaster
Source: ChIP-Atlas target genes
Method: ChIP-seq peaks within 1 kb of the transcription start site, averaged over public experiments; at most 1,000 genes are listed

Genes ranked by mean peak score (1000):
ORY, Snx27, Unc-76, CG16903, mys, fs(1)h, Vha55, Snx3, NAT1, Abl, CG3548, ATPsynF, TER94, CG42340, CG3918, stl, CycB, RpL23A, PAN3, CG32486, Galphai, ast, S, CrebB, Tlk,
Rala, trbd, dmt, BTBD9, Atg8a, Sar1, stx, ras, bun, Map205, smg, CG5087, Usp15-31, Meltrin, RpL30, RpS29, RpL3, CG6693, Nrg, Lk6, Marf1, TAF1B, Invadolysin, lectin-22C, Su(dx),
Khc-73, RpL41, NaCP60E, RpS30, Rab26, Pc, CG17746, Pits, THADA, Hers, CG13096, Zdhhc8, BCL7-like, alt, CG7655, hts, CalpA, CG6621, drongo, CG12054, ATPsynC, RpL23, CG13531, RhoGAP19D, CG1812,
Socs16D, RpL37-1, RpL37A, RpL7, Ripalpha, CG2059, CG1677, atl, Syx18, Tpst, CG46311, Tsp42Ee, Tsp42Ed, Ufd1, NaPi-III, RpL14, Nelf-E, Mapmodulin, CkIalpha, Lac, Hr39, CG31626, Rpp20, COX6B, CG33932, CG18809,
egl, CG13560, alphaTub84B, Tailor, arr, inc, pkaap, crp, Phf7, CG9577, Cyfip, Fkbp39, ro, T48, CG2924, RNASEK, bbc, esc, Or9a, Neb-cGP, Ilk, Trmt112, pod1, C3G, Jupiter,
CG14710, mRpL47, Kdm3, CG8176, CG31637, Wdr62, Ptpmeg2, Tsp96F, SppL, hppy, PpV, hang, AnxB11, trx, CG9175, beta-PheRS, CG10011, Gbeta76C, CG8765, vap, CG12698, rg, CG32767, CG15465, cyst,
RpS28a, Mgat2, Axn, CG14795, RpL17, Bre1, Set2, CG1998, Pep, sesB, Ant2, Jasper, CG15528, Eaf, CG7326, Dora, smo, CG17078, Spec2, RpL13A, Dph4, Top2, CG10026, Doa, CG33203,
cno, Rop, Ras64B, mib1, Pde11, CG15160, CG30195, CG2852, msn, RpL8, RpL5, CG17490, Socs36E, CG17681, CSN6, Pglym78, CG11882, CG9801, Nasp, polo, bel, sba, CG31141, Spn, Ubc6,
Dronc, CG6685, Frl, CG13484, CG4612, Brca2, Wee1, l(3)psg2, RpL22, Ets97D, nanos, CG11779, mRpL53, CG33155, AGO1, CG3847, betaCOP, Caf1-180, ArfGAP1, Caf1-55, CG31344, rdgBbeta, aux, RpL11, Tfb5,
Rtnl1, CG31917, bocks, CG8312, N, Iswi, CG33672, Mvk, wap, Usp2, p47, CycT, ppk29, eEF5, Sos, CG16888, CG4364, HUWE1, CG9902, CG31516, spg, Apc, Pi3K68D, Ltn1, CG9300,
fy, emb, Pat1, Rab30, Caper, CG13917, Sse, RpL15, bug, Diap2, mRpS16, cg, cib, CG14252, Sgt1, CG31457, tej, Hacd2, CaMKII, pcs, Gyf, Ogdh, CG10600, tefu, Hsc70-4,
RYBP, TfIIA-S, Pli, vimar, CG30156, CG17002, htk, WASp, eIF4G2, CG33111, Tm1, CG6073, kuk, Keap1, Rho1, CG8414, pico, Nup205, SelT, CG30471, spoon, Usp16-45, step, CG1416, CG17486,
ck, CG33679, Nct, CG7006, nmo, Pop4, Remo, Sap-r, jagn, fl(2)d, CG13339, Rpn1, mad2, dre4, RIOK2, GlnRS, spin, pAbp, spirit, CG12065, sra, Bin1, CG4502, Ziz, Obp28a,
G9a, CG3038, cic, eIF2gamma, Su(var)3-9, Set, CG6966, c12.2, c12.1, CG9344, CG18011, Dpit47, Adf1, CG11788, CG10444, CG34130, UQCR-14, PolA1, dock, CG3862, Sin3A, Amph, dod, Tim17b, PhKgamma,
Rrp42, Prosbeta1, retm, frj, Usp7, Atx2, hpo, CG15120, vlc, CycA, CG32409, g, Hipk, Cypl, Top1, snRNP-U1-C, gukh, zip, uzip, porin, SmydA-3, kibra, wuho, Top3beta, Gint3,
CG42306, Spt20, CG12702, CG10565, ball, His2Av, eIF3d1, RhoU, Naxe, SCaMC, Orc5, Arpc1, ave, Rpn6, grsm, Spc25, gro, CG17883, sta, Nipped-A, CG14657, ckn, aPKC, Drp1, mRpL13,
CG10602, Sxl, Jra, mms4, Nop10, Mbs, Diap1, promL, lace, Rab2, Mob4, Prx2, CG8026, CG45085, TAF1C-like, MESK2, CG13692, CG11885, shi, Syx16, HERC2, Rubicon, Sik3, CG42855, heph,
RpS10b, CG2003, Fancm, lds, CG31998, CG10445, Sec61alpha, Daxx, NHP2, Not1, Nt5c, flw, Psf3, Dap160, pths, wapl, Cpsf160, Asx, cindr, Klp98A, milt, CG7881, dia, Rhau, mthl1,
SNRPG, alph, CG31041, Lnk, bdg, MFS16, CG34203, CG5916, Mic26-27, CG6479, Gug, CG6983, sigmar, l(2)dtl, RpS12, Adk2, Nipsnap, SkpA, Hmt4-20, CG17683, Dd, CG1486, RhoGEF3, Mfe2, CG13970,
lute, Tgi, Abp1, p24-1, Cbl, sgll, CG2993, Pym, CG10417, stc, PDCD-5, MED10, Hsc20, Ubr1, CG12163, put, His4r, mago, Tmtc3, Ulp1, Dpm3, trc, CG32221, Prosalpha5, CG11360,
MED19, CG7430, tgo, SMC1, Hsp68, TfIIEalpha, Syx1A, eIF4H1, CG34015, dco, vas, solo, TfIIS, NSD, BOD1, mkg-p, kkv, Tpt, CG13667, CG1172, OstDelta, CG14488, dome, Ubqn, aqz,
Ntf-2, l(3)80Fj, Sirt2, GILT2, CG4360, AMPdeam, QIL1, r-l, dmrt93B, yrt, FAM21, CG11180, wcy, CG4949, CG6999, CCT2, cnn, Golgin97, csw, Creld, EDTP, Nf1, Sirt4, CG4119, kis,
ref(2)P, CG9171, Cks30A, CG11964, CG42788, unc-5, Sgf29, RpL29, CG5510, mrj, CG7798, CG42354, CG31021, CG2246, RpS4, xmas, baz, MESR6, CG11444, UQCR-Q, RpS19a, Rok, jvl, eff, mor,
Hel89B, Rabex-5, Trf4-1, CG18528, CG12112, CkIIbeta, wac, DIP2, Rab35, E(Pc), upSET, CG31122, Nprl3, SNF4Agamma, Sans, SCCRO3, Kdm5, Tsp26A, Ste12DOR, anne, CG9988, mus301, Setx, Atpalpha, Taf1,
vtd, Dlg5, CG4970, rux, MCTS1, CG5273, Mms19, Kat60, CG5114, sp3, Unc-115a, PDZ-GEF, RtGEF, La, hoip, Pka-C1, Pak3, CG10405, Khc, CG33017, Ufl1, CG1943, ewg, CG3777, eEF1alpha1,
crim, U2A, blw, CG42260, Vamp7, Sting, mRpL55, cdi, ATPsynD, InR, HSPC300, CG3163, squ, grp, Gga, Syx7, Alp1, ERp60, cmet, cana, Fib, CG3085, Nelf-A, CG3337, CheA56a,
CG30122, raskol, CG8173, msk, CG10038, Arp3, RpS16, CG4294, CG42446, CG17931, schlank, Spt6, RpL10, ush, zpg, mtSSB, Rexo5, tsr, sei, nero, CG1910, Pdi, jar, Srrm1, p23,
Mpcp2, CG43246, mam, RN-tre, Pop2, CG6928, mip120, e(y)3, Rcd-1, Aatf, Drat, Cyt-b5, eas, COX7AL2, RpS14a, Dhdds, Fsn, Dp, Regnase-1, vig, snf, Cdk7, CG40228, CG10874, CG33217,
sowah, Hydr1, CG18659, Tfb1, Slbp, Rpn2, px, CG11362, Dbp80, COX4, Cdk2, gnu, eIF2alpha, Spf30, Nacalpha, CG41128, Sirup, CG7227, smash, sax, Nop17l, Zip99C, CG34133, CG33170, CG33169,
pll, TfIIA-L, RpLP2, FBXO11, Ire1, Mrm2, Arc2, dmpd, CG17528, nudC, CG9674, RpS15Aa, CG15747, mei-38, Rab27, CG32473, CSN3, CG11456, Chc, lap, LeuRS-m, Dhc64C, CG10055, Polr2F, Mat1,
SmE, CG34132, HP5, Evi5, fwd, CG31957, Src64B, HDAC1, Tis11, CG3626, CG34355, Ptip, cn, CanB2, RpL19, CG3776, wts, dj-1beta, unc, CG15445, CG2519, rtv, Dlic, mRpS30, Paf-AHalpha,
Su(H), CIAPIN1, foi, GstO1, Aps, Vps16A, TrpRS, eIF4E1, CG2875, AstA-R1, osa, mbt, CG18278, Scm, Dh44, Pxt, slmb, CG5793, CG3638, shg, cpa, PPP4R2r, CG2887, Mvd, ox,
Dgkepsilon, CG7457, Roe1, Nadk1b, l(3)73Ah, CG32163, eIF3f1, Sfmbt, CG5439, CG43925, CG32679, RpL34b, CG8132, Tomosyn, Su(var)2-HP2, Sec61beta, Pop1, Mlc-c, goe, tok, CG13630, PIG-C, Dpm2, CG12016, mRpS21,
Droj2, Cortactin, AnxB9, UbcE2H, RpS21, Usp10, RpL36, Mybbp1A, CG42512, CG32573, Tango5, lin-52, RpL36A, Nedd8, Megf8, CG15771, mod(mdg4), hop, Tim8, P5cr-2, CG5823, CG40191, RpS27, Nup37, AdipoR,
shtd, CG6299, CG6294, timeout, CG34308, Sec8, PlexB, RpL38, RhoGAPp190, ana3, CG8839, scny, CG9776, CG14645, Ube3a, CG7600, gw, brv3, Pi4KIIIalpha, Tim23, CG5056, klar, BORCS6, Pvr, hyd,
fal, Eph, ScsbetaA, yps, c(3)G, Acyp2, mts, Rack1, CG14561, Maf1, Rnf146, spen, CG33635, lig, CG17977, cert, unc-119, CG2017, imd, Dp1, Poc1, CG30059, Pez, Cpr, nsl1,
thr, Sur-8, Sf3a1, Irc, Septin1, Mul1, rgr, Lnpk, conv, Sps1, CG2991, ScpX, CG17597, Sumo, sordd1, Chchd3, l(2)05714, CG14043, MFS10, CG32638, CG15717, S6KL, CG6961, CG1354, FucT6,
chb, RpS25, CG4820, Usp1, CG3651, pug, CG46459, CG14683, Rnp4F, Capr, Srp14, EloB, mats, Nop56, Taf9, Dok, Atg5, CG6153, CCT4, CG7156, 14-3-3epsilon, CG44001, CG44000, CG33995, CG31650,
Vha68-2, CG17698, Grip91, mnb, CG6788, IFT52, COX5B, ifc, ERp44, CG3632, CG17841, NUCB1, CG7879, Tmep, fra, eEF2, Hacl, ND-15, RpS27A, Ip259, l(3)05822, Dlc90F, Nuf2, trio, CG9205,
crok, CG6583, mthl14, E(bx), norpA, mRpL33, nxf4, Cisd2, Brd8, CG9107, mEFTs, Dhc36C, RhoBTB, Ide, RpL27, RpL18A, MESR4, alc, Cerk, CG8788, CG44286, tko, Hsp110, c11.1
